normal mitochondrial tRNA 3'-end processing
Schizosaccharomyces pombe, PomBase single-locus phenotype annotations

A cellular process phenotype observed in the vegetative growth phase of the life cycle in which mitochondrial tRNA 3'-end processing is normal (i.e. indistinguishable from wild type). In mitochondrial tRNA 3'-end processing, the 3' end of a mitochondrial pre-tRNA molecule is converted to that of a mature mitochondrial tRNA.

Identifier: FYPO:0002586
Synonyms: normal mitochondrial transfer RNA 3'-end processing; normal mitochondrial tRNA 3'-end processing during vegetative growth
Parent terms: is a normal metabolic process during vegetative growth

Genes whose perturbation gives this phenotype (1):
- trz1 (3' tRNA-processing endonuclease tRNAse Z L2 Trz1): trz1-1 (unknown, Not assayed or wild type, gel electrophoresis) PMID:23928301
